Organism: Homo sapiens
Source: Harmonizome dataset GO Biological Process Annotations
Set type: biological process
Association: gene-biological process associations from curated gene annotations
Measurement: association by literature curation

Genes (35):
- TNFSF4 (TNF superfamily member 4)
- APOA1 (apolipoprotein A1)
- LGR4 (leucine rich repeat containing G protein-coupled receptor 4)
- CD34 (CD34 molecule)
- IL36RN (interleukin 36 receptor antagonist)
- ANXA1 (annexin A1)
- F2RL1 (F2R like trypsin receptor 1)
- APOA2 (apolipoprotein A2)
- TRIM27 (tripartite motif containing 27)
- RABGEF1 (RAB guanine nucleotide exchange factor 1)
- RGCC (regulator of cell cycle)
- BTN2A2 (butyrophilin subfamily 2 member A2)
- LILRB1 (leukocyte immunoglobulin like receptor B1)
- TNFRSF9 (TNF receptor superfamily member 9)
- IL10 (interleukin 10)
- TNFRSF21 (TNF receptor superfamily member 21)
- ANGPT1 (angiopoietin 1)
- GAS6 (growth arrest specific 6)
- TNF (tumor necrosis factor)
- IL6 (interleukin 6)
- SRGN (serglycin)
- CIDEA (cell death inducing DFFA like effector a)
- FOXP3 (forkhead box P3)
- BANK1 (B cell scaffold protein with ankyrin repeats 1)
- TNFRSF4 (TNF receptor superfamily member 4)
- PTGER4 (prostaglandin E receptor 4)
- LRRC32 (leucine rich repeat containing 32)
- IFNA2 (interferon alpha 2)
- FFAR4 (free fatty acid receptor 4)
- NLRP12 (NLR family pyrin domain containing 12)
- C5AR2 (complement C5a receptor 2)
- C1QTNF3 (C1q and TNF related 3)
- NLRP3 (NLR family pyrin domain containing 3)
- ANXA4 (annexin A4)
- SSC5D (scavenger receptor cysteine rich family member with 5 domains)

Gene list: negative regulation of cytokine secretion
Any process that stops, prevents, or reduces the frequency, rate or extent of the regulated release of cytokines from a cell. (Gene Ontology, GO_0050710)
Link: http://amigo.geneontology.org/amigo/term/GO:0050710
